Organism: Schizosaccharomyces pombe
Source: Gene Ontology annotations
Aspect: biological process
Evidence codes: IBA biological aspect of ancestor; IGI genetic interaction

Genes annotated directly (2):
- fmd2 (glutathione-dependent formaldehyde dehydrogenase): involved in, IGI with yhb1 PMID:26645666
- yhb1 (nitric oxide dioxygenase): involved in, IGI with fmd2 PMID:26645666; IBA

GO term: cellular response to nitrosative stress
Any process that results in a change in state or activity of a cell (in terms of movement, secretion, enzyme production, gene expression, etc.) as a result of a nitrosative stress stimulus. Nitrosative stress is a state often resulting from exposure to high levels of nitric oxide (NO) or the highly reactive oxidant peroxynitrite, which is produced following interaction of NO with superoxide anions.
Identifier: GO:0071500
Parent terms: is a response to nitrosative stress; is a cellular response to chemical stress
